deoxyuridine phosphorylase activity
Rattus norvegicus, Gene Ontology annotations

Catalysis of the reaction: 2'-deoxyuridine + phosphate = 2-deoxy-alpha-D-ribose 1-phosphate + uracil.

Identifier: GO:0047847
Parent terms: is a pyrimidine-nucleoside phosphorylase activity
Aspect: molecular function
Evidence codes: IEA electronic annotation; ISO sequence orthology

Genes annotated directly (2):
- Upp1 (uridine phosphorylase 1): enables, IEA; ISO
- Upp2 (uridine phosphorylase 2): enables, IEA; ISO
